regulation of toll-like receptor signaling pathway
Xenopus tropicalis, Gene Ontology annotations

Any process that modulates the frequency, rate, or extent of toll-like receptor signaling pathway.

Identifier: GO:0034121
Synonyms: regulation of TLR signaling pathway; regulation of toll-like receptor signalling pathway
Parent terms: is a regulation of pattern recognition receptor signaling pathway
Regulates: regulates toll-like receptor signaling pathway
Child terms with annotated genes: negative regulation of toll-like receptor signaling pathway (3); positive regulation of toll-like receptor signaling pathway (1); regulation of MyD88-dependent toll-like receptor signaling pathway (1); regulation of MyD88-independent toll-like receptor signaling pathway (1)
Aspect: biological process
Evidence codes: IEA electronic annotation

Genes annotated directly (2):
- LOC100492034 (protein CXorf21 homolog): acts upstream of or within, IEA
- tasl (TLR adaptor interacting with endolysosomal SLC15A4): acts upstream of or within, IEA

Further genes annotated to more specific terms (4):
ccdc134 lgr4 otud4 sarm1
